Gene list: G14669DU
Species: Homo sapiens
Database: Enrichr library GlyGen Glycosylated Proteins 2022
Set type: proteins carrying a glycan
Resource: https://www.glygen.org/

Genes (89):
- ANPEP (alanyl aminopeptidase, membrane)
- APOD (apolipoprotein D)
- ASAH1 (N-acylsphingosine amidohydrolase 1)
- ATRN (attractin)
- AZU1 (azurocidin 1)
- BACE1 (beta-secretase 1)
- CEACAM1 (CEA cell adhesion molecule 1)
- CEACAM5 (CEA cell adhesion molecule 5)
- CEACAM8 (CEA cell adhesion molecule 8)
- CLN5 (CLN5 lysosomal BMP synthase)
- CPVL (carboxypeptidase vitellogenic like)
- CREG1 (cellular repressor of E1A stimulated genes 1)
- CTBS (chitobiase)
- CTSA (cathepsin A)
- CTSC (cathepsin C)
- CTSD (cathepsin D)
- CTSL (cathepsin L)
- CTSZ (cathepsin Z)
- DPP7 (dipeptidyl peptidase 7)
- EPHA2 (EPH receptor A2)
- EPX (eosinophil peroxidase)
- FLT1 (fms related receptor tyrosine kinase 1)
- FN1 (fibronectin 1)
- GAA (alpha glucosidase)
- GALNS (galactosamine (N-acetyl)-6-sulfatase)
- GGH (gamma-glutamyl hydrolase)
- GLA (galactosidase alpha)
- GNS (glucosamine (N-acetyl)-6-sulfatase)
- GPNMB (glycoprotein nmb)
- GRN (granulin precursor)
- H6PD (hexose-6-phosphate dehydrogenase/glucose 1-dehydrogenase)
- HLA-DRA (major histocompatibility complex, class II, DR alpha)
- HP (haptoglobin)
- HPX (hemopexin)
- HYOU1 (hypoxia up-regulated 1)
- IFI16 (interferon gamma inducible protein 16)
- IFI30 (IFI30 lysosomal thiol reductase)
- ITGA3 (integrin subunit alpha 3)
- JAM3 (junctional adhesion molecule 3)
- LAMP1 (lysosome associated membrane protein 1)
- LAMP2 (lysosome associated membrane protein 2)
- LGALS3BP (galectin 3 binding protein)
- LGMN (legumain)
- LTBP1 (latent transforming growth factor beta binding protein 1)
- LTF (lactotransferrin)
- MAGEA2 (MAGE family member A2)
- MAN2B1 (mannosidase alpha class 2B member 1)
- MAN2B2 (mannosidase alpha class 2B member 2)
- MANBA (mannosidase beta)
- MMRN1 (multimerin 1)
- MPO (myeloperoxidase)
- MPZL1 (myelin protein zero like 1)
- MUC2 (mucin 2, oligomeric mucus/gel-forming)
- NAGA (alpha-N-acetylgalactosaminidase)
- NAGLU (N-acetyl-alpha-glucosaminidase)
- NPC2 (NPC intracellular cholesterol transporter 2)
- PIGR (polymeric immunoglobulin receptor)
- PLA2G15 (phospholipase A2 group XV)
- PLBD1 (phospholipase B domain containing 1)
- PLD3 (phospholipase D family member 3)
- PLG (plasminogen)
- POSTN (periostin)
- PPT1 (palmitoyl-protein thioesterase 1)
- PSAP (prosaposin)
- REN (renin)
- RNASET2 (ribonuclease T2)
- SERPINA1 (serpin family A member 1)
- SERPINH1 (serpin family H member 1)
- STAB1 (stabilin 1)
- SYPL1 (synaptophysin like 1)
- TF (transferrin)
- TG (thyroglobulin)
- THBS1 (thrombospondin 1)
- TNC (tenascin C)
- TPP1 (tripeptidyl peptidase 1)
- TPSAB1 (tryptase alpha/beta 1)
- TPSB2 (tryptase beta 2)
- TSPAN3 (tetraspanin 3)
- UGT1A1 (UDP glucuronosyltransferase family 1 member A1)
- UGT1A10 (UDP glucuronosyltransferase family 1 member A10)
- UGT1A3 (UDP glucuronosyltransferase family 1 member A3)
- UGT1A4 (UDP glucuronosyltransferase family 1 member A4)
- UGT1A5 (UDP glucuronosyltransferase family 1 member A5)
- UGT1A6 (UDP glucuronosyltransferase family 1 member A6)
- UGT1A7 (UDP glucuronosyltransferase family 1 member A7)
- UGT1A8 (UDP glucuronosyltransferase family 1 member A8)
- UGT1A9 (UDP glucuronosyltransferase family 1 member A9)
- VTN (vitronectin)
- ZP3 (zona pellucida glycoprotein 3)
